Organism: Drosophila melanogaster
Source: Alliance of Genome Resources curated wild-type expression

Genes expressed here (1):
- tll (tailless): (embryonic stage 11, in situ reporter) PMID:12835380; (embryonic stage 10, in situ reporter) PMID:12835380

Structure: Pcd11 neuroblast
Neuroblast 11 of the central dorsal protocerebrum.
Identifier: FBbt:00005881
Parent terms: is a dorsal central protocerebral neuroblast
